Organism: Drosophila melanogaster
Source: FlyBase phenotype annotations (phenotypic class, or the anatomical structure affected)

Genes whose perturbation gives this phenotype (32):
- abd-A: abd-A<C1> PMID:16453832; abd-A<M1> PMID:7918101; abd-A<C1> PMID:16453833; 5 more
- Abd-B: Abd-B<Fab7-36G1> PMID:9165128; Abd-B<iab8-rv5> (somatic clone) PMID:16453854; Abd-B<Fab7-21> PMID:9165128; 81 more
- ash1 (absent, small, or homeotic discs 1): ash1<B1> PMID:11262242
- brm (brahma): brm<2> PMID:11262242
- CTCF (CTCF): CTCF<GE24185> PMID:26715665; CTCF<EY15833> PMID:26715665
- CycA (Cyclin A): CycA<C8LR1> PMID:12756185
- D (Dichaete): D<10> PMID:8951082
- en (engrailed): en<unspecified>
- Ets97D (Ets at 97D): Ets97D<902> PMID:8247539; Ets97D<tne-1> PMID:8247539
- eve (even skipped): eve<4>
- fs(1)M3 (female sterile (1) M3): fs(1)M3<1901> PMID:2516795
- fs(1)N (female sterile (1) Nasrat): fs(1)N<12> PMID:2516795
- fs(2)mel3 (female sterile (2) maternal effect lethal 3): fs(2)mel3<2> (maternal effect); fs(2)mel3<3> (maternal effect)
- gcm (glial cells missing): gcm<ΔP1> PMID:11783993
- gt (giant): gt<YA82> PMID:3082519
- hry::Kr: hry::Kr<ΔPED.twi> PMID:11331590
- Hsc70-4 (Heat shock protein 70 cognate 4): Hsc70-4<03550> (maternal effect) PMID:8978055
- kni (knirps): kni<8> PMID:2904128; kni<2> PMID:3082519; kni<11> PMID:3082519
- Kr (Kruppel): Kr<twi.PN> PMID:11331590
- mod(mdg4) (modifier of mdg4): mod(mdg4)<GS23019> PMID:26715665
- ph-p (polyhomeotic proximal): ph-p<410> PMID:11262242
- Ras85D (Ras oncogene at 85D): Ras85D<05703> PMID:8978043; Ras85D<e2F> PMID:8978043
- Rca1 (Regulator of cyclin A1): Rca1<03300> PMID:12756185
- run (runt): run<24> PMID:3082519; run<VP16.1-506.hs> PMID:9003784; run<28> PMID:3082519
- tll (tailless): tll<1> PMID:3080349
- tor (torso): tor<1> PMID:2516795; tor<2> PMID:2516795
- trk (trunk): trk<3> PMID:2516795; trk<R153> PMID:2516795
- Trl (Trithorax-like): Trl<13C> PMID:12815073; Trl<13C> PMID:11713290
- trx (trithorax): trx<E2> PMID:11262242
- tsl (torso-like): tsl<1> PMID:2516795
- Ubx (Ultrabithorax): Ubx<bxd-51j>; Ubx<bxd-127>; Ubx<bxd-DB3>; 21 more
- upd1 (unpaired 1): upd1<C43> PMID:28305337; upd1<M5> PMID:3084105; upd1<C43> PMID:3084105; 1 more

Further genes annotated to more specific terms (131):
- sub (subito)
- stau (staufen)
- pon (partner of numb)
- vir (virilizer)
- aos (argos)
- vcg
- osk (oskar)
- Acsl (Acyl-CoA synthetase long-chain)
- loco (locomotion defects)
- alb (alberich)
- nanos (nanos)
- her (hermaphrodite)
- kay (kayak)
- pdm2 (POU domain protein 2)
- tud (tudor)
- Pcl (Polycomblike)
- X-162-11 (X-162-11)
- if (inflated)
- hth (homothorax)
- Gug (Grunge)
- exd (extradenticle)
- smo (smoothened)
- gsb (gooseberry)
- ato (atonal)
- polybromo (polybromo)
- prd (paired)
- kis (kismet)
- ptc (patched)
- Sce (Sex combs extra)
- Hel89B (Helicase 89B)
- klar (klarsicht)
- insc (inscuteable)
- hh (hedgehog)
- frm (farmer)
- ab (abrupt)
- put (punt)
- sgg (shaggy)
- cype (cyclope)
- esc (extra sexcombs)
- pns (pinstripe)
- Fas3 (Fasciclin 3)
- swa (swallow)
- vls (valois)
- drl (derailed)
- cri
- Nrg (Neuroglian)
- Scm (Sex comb on midleg)
- cpl (cupola)
- pilX (pilosus on X chromosome)
- drk (downstream of receptor kinase)
- gsb-n (gooseberry-neuro)
- fs(2)mel2 (female sterile (2) maternal effect lethal 2)
- Polr2B (RNA polymerase II subunit B)
- Stat92E (Signal-transducer and activator of transcription protein at 92E)
- slp2 (sloppy paired 2)
- Ser (Serrate)
- tin (tinman)
- spi (spitz)
- psq (pipsqueak)
- por (porcupine)
- RYBP (Ring and YY1 Binding Protein)
- Ino80 (INO80 complex subunit)
- kn (knot)
- fs(2)mel4 (female sterile (2) maternal effect lethal 4)
- mys (myospheroid)
- ScsbetaG (Succinyl-coenzyme A synthetase beta subunit, GDP-forming)
- scw (screw)
- N (Notch)
- dsh (dishevelled)
- bab2 (bric a brac 2)
- ftz (fushi tarazu)
- hop (hopscotch)
- ap (apterous)
- rib (ribbon)
- Sxl (Sex lethal)
- Egfr (Epidermal growth factor receptor)
- tkv (thickveins)
- Dsp1 (Dorsal switch protein 1)
- hry (hairy)
- bab1 (bric a brac 1)
- bcd (bicoid)
- htl (heartless)
- E(z) (Enhancer of zeste)
- Pc (Polycomb)
- pho (pleiohomeotic)
- nkd (naked cuticle)
- dally (division abnormally delayed)
- pck (pickel)
- ph-d (polyhomeotic distal)
- cnc (cap-n-collar)
- slp1 (sloppy paired 1)
- Tig (Tiggrin)
- btd (buttonhead)
- numb (numb)
- arm (armadillo)
- Efa6 (Exchange factor for Arf 6)
- egh (egghead)
- caly (calypso)
- sxc (super sex combs)
- rl (rolled)
- pum (pumilio)
- mir-8 (mir-8 stem loop)
- vas (vasa)
- lgh (longhaired)
- LanA (Laminin A)
- Glut1 (Glucose transporter 1)
- kkv (krotzkopf verkehrt)
- X-200-22 (X-200-22)
- wg (wingless)
- vvl (ventral veins lacking)
- vah
- dsx (doublesex)
- gpp (grappa)
- dome (domeless)
- rho (rhomboid)
- Sos (Son of sevenless)
- mud (mushroom body defect)
- pil3 (pilosus on chromosome 3)
- Prosbeta6 (Proteasome beta6 subunit)
- lola (longitudinals lacking)
- pnt (pointed)
- upd3 (unpaired 3)
- tfc (triforce)
- JIL-1 (JIL-1 kinase)
- Fili (Fish-lips)
- Cdk4 (Cyclin-dependent kinase 4)
- spdo (sanpodo)
- vn (vein)
- Dr (Drop)
- Asx (Additional sex combs)
- oc (ocelliless)

Phenotype: abdominal segment 6
Sixth most anterior segment of the abdomen.
Identifier: FBbt:00000027
Parent terms: is a anterior abdominal segment
Child terms with annotated genes: embryonic abdominal segment 6 (32); larval abdominal segment 6 (79); adult abdominal segment 6 (50); abdominal 6 dorsal adult muscle precursor cell (1); abdominal 6 lateral adult muscle precursor cell (2); abdominal 6 ventral adult muscle precursor cell (1); abdominal 6 neuroblast NB3-5 (1); abdominal 6 neuroblast NB5-2 (1)
